# Autosomal Dominant Parkinsonism

Organism: Homo sapiens
Source: Enrichr library DisGeNET
Set type: genes associated with a disease
Resource: https://www.disgenet.org

Genes (32):
- ALDH1A1 (aldehyde dehydrogenase 1 family member A1)
- PRKCD (protein kinase C delta)
- LRRK2 (leucine rich repeat kinase 2)
- PDYN (prodynorphin)
- PRL (prolactin)
- EIF4G1 (eukaryotic translation initiation factor 4 gamma 1)
- PARP1 (poly(ADP-ribose) polymerase 1)
- ALDH1A2 (aldehyde dehydrogenase 1 family member A2)
- ATP1A3 (ATPase Na+/K+ transporting subunit alpha 3)
- GBA1 (glucosylceramidase beta 1)
- NGF (nerve growth factor)
- PINK1 (PTEN induced kinase 1)
- PRKRA (protein activator of interferon induced protein kinase EIF2AK2)
- SNCA (synuclein alpha)
- PARK7 (Parkinsonism associated deglycase)
- PRKN (parkin RBR E3 ubiquitin protein ligase)
- DRD2 (dopamine receptor D2)
- SLC18A2 (solute carrier family 18 member A2)
- LY6E (lymphocyte antigen 6 family member E)
- GDNF (glial cell derived neurotrophic factor)
- MAPT (microtubule associated protein tau)
- DCTN1 (dynactin subunit 1)
- LRRK1 (leucine rich repeat kinase 1)
- TH (tyrosine hydroxylase)
- HTRA2 (HtrA serine peptidase 2)
- ATXN2 (ataxin 2)
- DDC (dopa decarboxylase)
- SLC30A10 (solute carrier family 30 member 10)
- GSR (glutathione-disulfide reductase)
- ATP13A2 (ATPase cation transporting 13A2)
- AVP (arginine vasopressin)
- POLG (DNA polymerase gamma, catalytic subunit)
